Organism: Mus musculus
Source: miEAA, miRTarBase mature

microRNAs (5):
- mmu-miR-344f-3p
- mmu-miR-376c-3p
- mmu-miR-466b-3p
- mmu-miR-466c-3p
- mmu-miR-466p-3p

microRNA set: Zfp955b
